Organism: Caenorhabditis elegans
Source: WormEnrichr library GO Biological Process GeneRIF
Set type: genes linked to the term through PubMed papers that mention both

Genes (17):
- cls-1 (Protein CLASP-1)
- spd-1 (Protein regulator of cytokinesis 1)
- bmk-1 (Kinesin-like protein)
- scc-3 (Cohesin subunit scc-3)
- hcp-6 (Condensin-2 complex subunit hcp-6)
- ran-1 (GTP-binding nuclear protein ran-1)
- smc-3 (Structural maintenance of chromosomes protein 3)
- htp-3 (HORMA domain-containing protein)
- hcp-2 (HoloCentric chromosome binding Protein)
- top-2 (DNA topoisomerase 2 top-2)
- cul-2 (Cullin-2)
- wapl-1 (WAPL domain-containing protein;Wings apart-like protein homolog 1)
- zen-4 (Kinesin-like protein)
- capg-1 (Condensin complex subunit capg-1)
- hcp-1 (HoloCentric chromosome binding Protein)
- zyg-11 (Early embryogenesis protein zyg-11)
- hcp-4 (HoloCentric chromosome binding Protein)

Gene set: sister chromatid segregation (GO:0000819)
